# negative regulation of dendrite morphogenesis (GO:0050774)

Organism: Rattus norvegicus
Source: miEAA, GO Annotations indirect mature

microRNAs (2):
rno-miR-499-5p, rno-miR-29a-3p
